microRNA: rno-miR-107-3p
Species: Rattus norvegicus
Database: miRDB v6.0
Method: targets predicted by MirTarget, scored from 50 to 100; a score above 80 is most likely real

Predicted targets, score 80 to 90 (54):
Apba1, Arih1, Arl11, Cacna2d1, Camkk1, Capns2, Cav1, Ccno, Cdk14, Cdk6, Cyb5r4, Dynlt3, Eva1a, Fam98a, Fezf1, Flot2, Gpr63, Gpr83, Gskip, Hdgfl3, Kif23, Klf4, Mageb6b1, N4bp1, Nedd9,
Nf1, Nova1, Nrip3, Nxt1, Osbpl6, Pdcd10, Plcxd2, Pnisr, Ppp2r3c, Ppp6c, Prrt2, Ptpn4, Rab1b, Rai14, Rbm24, Six4, Sod3, Spats1, Sppl2b, Tbkbp1, Tmem45b, Tmtc2, Tnrc6b, Tspy26, Ubr4,
Zbtb10, Zbtb39, Zfpm2, Znrf2

Predicted targets, score 90 to 100 (24):
Agfg1, Armc1, Armc8, Chd1, Dyrk2, Faf2, Fam117b, Gga2, Herc2, Iars1, Mapk8, Med26, Mrpl53, Nectin1, Phyhipl, Pik3cb, Ppp6r2, Pth, Slain2, Spats2l, Tgfbr3, Tnpo1, Zfp280d, Zhx1

Transcript models since retired from RefSeq, score 80 or more (1):
- NM_001108304
